# cortical actin cytoskeleton

Organism: Homo sapiens
Source: Harmonizome dataset GO Cellular Component Annotations 2025
Set type: cellular component
Association: gene-cellular component associations from curated gene annotations
Measurement: association by literature curation

The portion of the actin cytoskeleton, comprising filamentous actin and associated proteins, that lies just beneath the plasma membrane. (Gene Ontology, GO_0030864)

Genes (50):
MYZAP, SPTBN1, GYS2, CDH2, FLOT2, SPTBN5, HIP1, GMFB, CAPN2, GSN, COTL1, CORO1A, MLPH, WDR1, ACTN3, RDX, LLGL2, RAPGEF3, CLDN5, MISP, COBL, SPTBN2, SPTA1, VCL, DLC1,
SLC2A1, SPTAN1, MYADM, SHROOM4, SPTBN4, SHROOM3, MYO1A, EEF1A1, SHROOM2, SHROOM1, SPTB, LASP1, FZR1, ACTN1, FLOT1, GMFG, PLEKHH2, LLGL1, HIP1R, AKAP13, TRPV4, ACTN4, MYRIP, LANCL2, ACTN2

Link: http://amigo.geneontology.org/amigo/term/GO:0030864
